Organism: Homo sapiens
Source: Harmonizome dataset HPO Gene-Disease Associations
Set type: phenotype
Association: gene-phenotype associations by mapping disease genes to disease phenotypes
Measurement: association by data aggregation

Genes (111):
- ACTG2 (actin gamma 2, smooth muscle)
- ADAMTSL2 (ADAMTS like 2)
- ALG3 (ALG3 alpha-1,3- mannosyltransferase)
- ALOX12B (arachidonate 12-lipoxygenase, 12R type)
- ARHGAP31 (Rho GTPase activating protein 31)
- ARID1A (AT-rich interaction domain 1A)
- ARID1B (AT-rich interaction domain 1B)
- B3GALT6 (beta-1,3-galactosyltransferase 6)
- BAZ1B (bromodomain adjacent to zinc finger domain 1B)
- BCR (BCR activator of RhoGEF and GTPase)
- BMPER (BMP binding endothelial regulator)
- CDIN1 (CDAN1 interacting nuclease 1)
- CLIP2 (CAP-Gly domain containing linker protein 2)
- COL11A1 (collagen type XI alpha 1 chain)
- COL11A2 (collagen type XI alpha 2 chain)
- COL2A1 (collagen type II alpha 1 chain)
- COL7A1 (collagen type VII alpha 1 chain)
- CPT2 (carnitine palmitoyltransferase 2)
- CRKL (CRK like proto-oncogene, adaptor protein)
- CTC1 (CST telomere replication complex component 1)
- CTSK (cathepsin K)
- DKC1 (dyskerin pseudouridine synthase 1)
- DOCK6 (dedicator of cytokinesis 6)
- DSP (desmoplakin)
- ELN (elastin)
- EOGT (EGF domain specific O-linked N-acetylglucosamine transferase)
- EPHX1 (epoxide hydrolase 1)
- EVC (EvC ciliary complex subunit 1)
- EVC2 (EvC ciliary complex subunit 2)
- EZH2 (enhancer of zeste 2 polycomb repressive complex 2 subunit)
- FGFR1 (fibroblast growth factor receptor 1)
- FGFR2 (fibroblast growth factor receptor 2)
- FIG4 (FIG4 phosphoinositide 5-phosphatase)
- FLNB (filamin B)
- FTO (FTO alpha-ketoglutarate dependent dioxygenase)
- GDF5 (growth differentiation factor 5)
- GJB2 (gap junction protein beta 2)
- GJB6 (gap junction protein beta 6)
- GPC3 (glypican 3)
- GTF2I (general transcription factor IIi)
- GTF2IRD1 (GTF2I repeat domain containing 1)
- HOXA13 (homeobox A13)
- HRAS (HRas proto-oncogene, GTPase)
- IFT122 (intraflagellar transport 122)
- IFT43 (intraflagellar transport 43)
- IHH (Indian hedgehog signaling molecule)
- IKBKG (inhibitor of nuclear factor kappa B kinase regulatory subunit gamma)
- ITGA6 (integrin subunit alpha 6)
- ITGB4 (integrin subunit beta 4)
- JUP (junction plakoglobin)
- KRT16 (keratin 16)
- KRT17 (keratin 17)
- KRT6A (keratin 6A)
- KRT6B (keratin 6B)
- LAMA3 (laminin subunit alpha 3)
- LBR (lamin B receptor)
- LIG4 (DNA ligase 4)
- LIMK1 (LIM domain kinase 1)
- LMNA (lamin A/C)
- LMX1B (LIM homeobox transcription factor 1 beta)
- LRP4 (LDL receptor related protein 4)
- MAPK1 (mitogen-activated protein kinase 1)
- MMP1 (matrix metallopeptidase 1)
- MPLKIP (M-phase specific PLK1 interacting protein)
- MSX1 (msh homeobox 1)
- NECTIN4 (nectin cell adhesion molecule 4)
- NHP2 (NHP2 ribonucleoprotein)
- NOG (noggin)
- NOP10 (NOP10 ribonucleoprotein)
- NOTCH1 (notch receptor 1)
- NOTCH2 (notch receptor 2)
- NPR2 (natriuretic peptide receptor 2)
- NSD1 (nuclear receptor binding SET domain protein 1)
- NSUN2 (NOP2/Sun RNA methyltransferase 2)
- OFD1 (OFD1 centriole and centriolar satellite protein)
- PIGA (phosphatidylinositol glycan anchor biosynthesis class A)
- PIGV (phosphatidylinositol glycan anchor biosynthesis class V)
- POC1A (POC1 centriolar protein A)
- PORCN (porcupine O-acyltransferase)
- RBPJ (recombination signal binding protein for immunoglobulin kappa J region)
- RFC2 (replication factor C subunit 2)
- RIPK4 (receptor interacting serine/threonine kinase 4)
- ROR2 (ROR family WNT receptor 2)
- RPS6KA3 (ribosomal protein S6 kinase A3)
- RSPO4 (R-spondin 4)
- RTEL1 (regulator of telomere elongation helicase 1)
- SHANK3 (SH3 and multiple ankyrin repeat domains 3)
- SHOC2 (SHOC2 leucine rich repeat scaffold protein)
- SHOX (SHOX homeobox)
- SLC35D1 (solute carrier family 35 member D1)
- SMARCA4 (SWI/SNF related BAF chromatin remodeling complex subunit ATPase 4)
- SMARCB1 (SWI/SNF related BAF chromatin remodeling complex subunit B1)
- SMARCE1 (SWI/SNF related BAF chromatin remodeling complex subunit E1)
- SOX11 (SRY-box transcription factor 11)
- STAMBP (STAM binding protein)
- TBC1D24 (TBC1 domain family member 24)
- TBL2 (transducin beta like 2)
- TBX3 (T-box transcription factor 3)
- TBX4 (T-box transcription factor 4)
- TCTN3 (tectonic family member 3)
- TERC (telomerase RNA component)
- TERT (telomerase reverse transcriptase)
- TFAP2A (transcription factor AP-2 alpha)
- TINF2 (TERF1 interacting nuclear factor 2)
- TP63 (tumor protein p63)
- USB1 (U6 snRNA biogenesis phosphodiesterase 1)
- WNT10A (Wnt family member 10A)
- WNT7A (Wnt family member 7A)
- WRAP53 (WD repeat containing antisense to TP53)
- ZBTB20 (zinc finger and BTB domain containing 20)
- ZMPSTE24 (zinc metallopeptidase STE24)

Set: aplasia/hypoplasia of the nails
Aplasia or developmental hypoplasia of the nail. (Human Phenotype Ontology, HP_0008386)
Link: http://compbio.charite.de/hpoweb/showterm?id=HP:0008386
